# long COVID

Organism: Danio rerio
Source: Alliance of Genome Resources disease annotations
Evidence codes: IEA electronic annotation

A Coronavirus infectious disease that is characterized by long-term persistent and fluctuating symptoms, in individuals with COVID-19, persisting beyond three to four weeks, including the loss of the ability to smell and taste, breathlessness, fatigue, difficulty in breathing, difficulty concentrating, memory loss, confusion, headache, heart palpitations, chest pain, pain with deep breaths, dizziness, and tachycardia.

Associated genes (1):
- ace2 (angiotensin converting enzyme 2): implicated via orthology, IEA based on ACE2 (Hsa)

Identifier: DOID:0080848
Synonyms: chronic COVID-19; LONG COVID-19; PASC; post-acute sequelae of SARS-CoV-2 infection; POST-COVID-19 DISORDER; post-COVID syndrome
Parent terms: is a Coronavirus infectious disease
